Organism: Candida parapsilosis CDC317
Source: Gene Ontology annotations
Aspect: biological process
Evidence codes: IEA electronic annotation

Genes annotated directly (1):
- CDC5 (polo kinase): acts upstream of or within, IEA

GO term: spindle attachment to meiosis I kinetochore
The cellular process in which spindle microtubules become physically associated with the proteins making up the kinetochore complex in meiosis I. During meiosis I sister kinetochores are lying next to each other facing the same spindle pole and monopolar attachment of the chromatid to the spindle occurs.
Identifier: GO:0051455
Synonyms: attachment of spindle microtubules to kinetochore involved in homologous chromosome segregation; attachment of spindle microtubules to kinetochore involved in meiosis I
Parent terms: is a attachment of meiotic spindle microtubules to kinetochore; part of meiotic metaphase I homologous chromosome alignment
